microRNA set: GO0003674 molecular function
Species: Mus musculus
Database: miEAA, miRWalk GO mature

microRNAs (45):
mmu-miR-451a, mmu-miR-297a-5p, mmu-miR-190a-5p, mmu-let-7b-5p, mmu-miR-19b-3p, mmu-miR-181a-5p, mmu-miR-362-5p, mmu-miR-433-5p, mmu-miR-24-3p, mmu-miR-149-5p, mmu-miR-434-5p, mmu-miR-758-3p, mmu-miR-181b-5p, mmu-miR-324-3p, mmu-miR-483-3p, mmu-miR-184-3p, mmu-miR-30e-5p, mmu-miR-431-5p, mmu-miR-301b-3p, mmu-miR-155-5p, mmu-miR-434-3p, mmu-miR-127-3p, mmu-miR-124-3p, mmu-miR-290a-3p, mmu-miR-106a-5p,
mmu-miR-140-5p, mmu-miR-23b-3p, mmu-miR-34b-5p, mmu-miR-125b-5p, mmu-let-7e-5p, mmu-miR-17-5p, mmu-miR-9-5p, mmu-miR-125a-5p, mmu-miR-26a-5p, mmu-miR-7b-5p, mmu-miR-122-5p, mmu-miR-425-5p, mmu-miR-433-3p, mmu-miR-15a-5p, mmu-miR-340-5p, mmu-miR-223-3p, mmu-miR-20b-5p, mmu-miR-296-5p, mmu-miR-541-5p, mmu-miR-136-5p
